# memory impairment

Organism: Homo sapiens
Source: Harmonizome dataset HPO Gene-Disease Associations
Set type: phenotype
Association: gene-phenotype associations by mapping disease genes to disease phenotypes
Measurement: association by data aggregation

An impairment of memory as manifested by a reduced ability to remember things such as dates and names, and increased forgetfulness. (Human Phenotype Ontology, HP_0002354)

Genes (70):
PRKCG, UGT1A1, MT-ND1, EIF2B1, MT-ND5, MT-TS1, SPAST, MT-TL1, MT-ND4, TLR4, APP, SLC20A2, FMR1, EIF2B2, IL23R, CTSH, MLH1, TYROBP, SPG7, PRRT2, ZNF365, KCNQ2, MEFV, MT-ND6, HLA-DQB1,
VPS13A, STAT4, MSH2, TREX1, HLA-DRB1, KCNQ3, MT-TQ, MT-CO1, ECM1, EIF2B5, CSF1R, MT-CO2, MOG, MAPT, MYD88, HCRT, MT-TW, PAH, VAMP1, NOTCH3, HLA-B, EIF2B4, GRN, PMS2, EIF2B3,
MT-TS2, CHMP2B, TNFSF4, CP, DNMT1, ADA2, C4A, NOD2, PRNP, MT-TH, SCN2A, PSEN1, TREM2, MT-CO3, IL12RB2, MT-TF, FGF14, IL10, P2RY11, MSH6

Link: http://compbio.charite.de/hpoweb/showterm?id=HP:0002354
